acrocallosal syndrome
Xenopus laevis, Alliance of Genome Resources disease annotations

A syndrome that is an autosomal recessive disorder, which is characterized by corpus callosum agenesis, polydactyly, multiple dysmorphic features, motor and mental retardation.

Identifier: DOID:9250
Synonyms: ACLS; acrocallosal syndromes; acrocallosal syndrome, Schinzel type; hallux duplication, postaxial polydactyly, and absence of corpus callosum; Schinzel acrocallosal syndrome; Schinzel syndrome 1
Parent terms: is a digenic disease; is a syndrome; is a Agenesis of Corpus Callosum
Evidence codes: IEA electronic annotation

Associated genes (1):
- kif7.L (kinesin family member 7 L homeolog): implicated via orthology, IEA based on KIF7 (Hsa)
